Dendritic cell, Mandibular alveolar bone
Mus musculus, CellMarker 2.0

Cell Ontology: CL:0000451
Papers: Mapping the immune microenvironment for mandibular alveolar bone homeostasis at single-cell resolution. Bone research 2021 (PMID 33723232)
Tissue: Mandibular alveolar bone
Condition: normal

Marker genes (1):
- Siglech (sialic acid binding Ig-like lectin H): experiment (PMID 33723232)
